LINC02255
Homo sapiens, Enrichr library lncHUB lncRNA Co-Expression

Set type: genes whose expression correlates most with the named gene across public RNA-seq samples
Resource: https://amp.pharm.mssm.edu/lnchub/

Genes (100):
- OR4D9 (olfactory receptor family 4 subfamily D member 9)
- SPMAP1 (sperm microtubule associated protein 1)
- C10orf67 (chromosome 10 open reading frame 67)
- OR5AP2 (olfactory receptor family 5 subfamily AP member 2)
- VGLL1 (vestigial like family member 1)
- CBLL2 (Cbl proto-oncogene like 2)
- MSANTD1 (Myb/SANT DNA binding domain containing 1)
- PSG2 (pregnancy specific beta-1-glycoprotein 2)
- WNT8B (Wnt family member 8B)
- GOLGA6L2 (golgin A6 family like 2)
- ARHGAP23 (Rho GTPase activating protein 23)
- ASB15 (ankyrin repeat and SOCS box containing 15)
- OR51V1 (olfactory receptor family 51 subfamily V member 1)
- CDKN1C (cyclin dependent kinase inhibitor 1C)
- ASB18 (ankyrin repeat and SOCS box containing 18)
- RBMX2 (RNA binding motif protein X-linked 2)
- GOLGA8F (golgin A8 family member F)
- GOLGA6D (golgin A6 family member D)
- UPK2 (uroplakin 2)
- DEFB105A (defensin beta 105A)
- PCDHB1 (protocadherin beta 1)
- KIR3DX1 (killer cell immunoglobulin like receptor, three Ig domains X1 (pseudogene))
- IL23R (interleukin 23 receptor)
- GOLGA6A (golgin A6 family member A)
- OR8K1 (olfactory receptor family 8 subfamily K member 1)
- DEPDC4 (DEP domain containing 4)
- CATSPER4 (cation channel sperm associated 4)
- C20orf173 (chromosome 20 open reading frame 173)
- C20orf203 (chromosome 20 open reading frame 203)
- LYPD4 (LY6/PLAUR domain containing 4)
- CYLC2 (cylicin 2)
- DEFB118 (defensin beta 118)
- PAQR7 (progestin and adipoQ receptor family member 7)
- CRX (cone-rod homeobox)
- OR4C5 (olfactory receptor family 4 subfamily C member 5)
- GOLGA6C (golgin A6 family member C)
- DAOA (D-amino acid oxidase activator)
- CST8 (cystatin 8)
- RNF224 (ring finger protein 224)
- GJD4 (gap junction protein delta 4)
- CAPN12 (calpain 12)
- OR2AT4 (olfactory receptor family 2 subfamily AT member 4)
- OR6C65 (olfactory receptor family 6 subfamily C member 65)
- OR5A1 (olfactory receptor family 5 subfamily A member 1)
- FNDC11 (fibronectin type III domain containing 11)
- SPATA31D4 (SPATA31 subfamily D member 4)
- ZIM3 (zinc finger imprinted 3)
- SEC14L3 (SEC14 like lipid binding 3)
- GLT6D1 (glycosyltransferase 6 domain containing 1)
- OR5C1 (olfactory receptor family 5 subfamily C member 1)
- NTMT2 (N-terminal Xaa-Pro-Lys N-methyltransferase 2)
- OR6S1 (olfactory receptor family 6 subfamily S member 1)
- GSTT4 (glutathione S-transferase theta 4)
- OR5W2 (olfactory receptor family 5 subfamily W member 2)
- TEX54 (testis expressed 54)
- TAAR5 (trace amine associated receptor 5)
- FAM221B (family with sequence similarity 221 member B)
- OR2B3 (olfactory receptor family 2 subfamily B member 3)
- OR10K1 (olfactory receptor family 10 subfamily K member 1)
- PNOC (prepronociceptin)
- OR4D5 (olfactory receptor family 4 subfamily D member 5)
- GOLGA6B (golgin A6 family member B)
- SLC19A4P (solute carrier family 19 member 4, pseudogene)
- TMEM271 (transmembrane protein 271)
- CCT8L2 (chaperonin containing TCP1 subunit 8 like 2)
- SHOX (SHOX homeobox)
- STPG2 (sperm tail PG-rich repeat containing 2)
- GOLGA8G (golgin A8 family member G)
- TMEM225 (transmembrane protein 225)
- OR9Q1 (olfactory receptor family 9 subfamily Q member 1)
- NCR1 (natural cytotoxicity triggering receptor 1)
- SLC35G5 (solute carrier family 35 member G5)
- SPATA3 (spermatogenesis associated 3)
- TMPRSS12 (transmembrane serine protease 12)
- NFILZ (NFIL3 like basic leucine zipper)
- SLC36A3 (solute carrier family 36 member 3)
- OR52B2 (olfactory receptor family 52 subfamily B member 2)
- KCNG1 (potassium voltage-gated channel modifier subfamily G member 1)
- SLC35G3 (solute carrier family 35 member G3)
- OR4K2 (olfactory receptor family 4 subfamily K member 2)
- SLC35G4 (solute carrier family 35 member G4)
- TEX51 (testis expressed 51)
- TRIML1 (tripartite motif family like 1)
- TRIM75 (tripartite motif containing 75)
- UPK1B (uroplakin 1B)
- GALNTL5 (polypeptide N-acetylgalactosaminyltransferase like 5)
- TEKTL1 (tektin like 1)
- EXD1 (exonuclease 3'-5' domain containing 1)
- KCNJ14 (potassium inwardly rectifying channel subfamily J member 14)
- PROP1 (PROP paired-like homeobox 1)
- PRSS37 (serine protease 37)
- DKKL1 (dickkopf like acrosomal protein 1)
- LRRC74B (leucine rich repeat containing 74B)
- C1QTNF6 (C1q and TNF related 6)
- OR10G3 (olfactory receptor family 10 subfamily G member 3)
- SPAM1 (sperm adhesion molecule 1)
- SKIDA1 (SKI/DACH domain containing 1)
- EVA1B (eva-1 homolog B)
- MIP (major intrinsic protein of lens fiber)
- DAND5 (DAN domain BMP antagonist family member 5)
